homoserine kinase activity
Arabidopsis thaliana, Gene Ontology annotations

Catalysis of the reaction: L-homoserine + ATP = O-phospho-L-homoserine + ADP + 2 H+.

Identifier: GO:0004413
Parent terms: is a phosphotransferase activity, alcohol group as acceptor; is a amino acid kinase activity
Aspect: molecular function
Evidence codes: IDA direct assay; IEA electronic annotation

Genes annotated directly (1):
- HSK (homoserine kinase): enables, IDA PMID:15703056; IEA
